Stem cell, Blood
Homo sapiens, CellMarker 2.0

Cell Ontology: CL:0000034
Papers: Single-Cell Sequencing of Peripheral Mononuclear Cells Reveals Distinct Immune Response Landscapes of COVID-35 and Influenza Patients. Immunity 2020 (PMID 32783921) | Integrative Single-Cell RNA-Seq and ATAC-Seq Analysis of Human Developmental Hematopoiesis. Cell stem cell 2020 (PMID 33352111) | Identification and characterization of relapse-initiating cells in MLL-rearranged infant ALL by single-cell transcriptomics. Leukemia 2021 (PMID 34304246) | Procr functions as a signaling receptor and is essential for the maintenance and self-renewal of mammary stem cells. Cell reports 2022 (PMID 35320720)
Tissue: Blood
Condition: normal

Marker genes (10):
- CD34 (CD34 molecule): experiment (PMID 32783921)
- CD44 (CD44 molecule (IN blood group)): experiment (PMID 34304246)
- EPC1 (enhancer of polycomb 1): experiment (PMID 34304246)
- FLI1 (Fli-1 proto-oncogene, ETS transcription factor): experiment (PMID 33352111)
- GATA2 (GATA binding protein 2): experiment (PMID 33352111)
- MLLT3 (MLLT3 super elongation complex subunit): experiment (PMID 33352111)
- PROCR (protein C receptor): review (PMID 35320720)
- PROM1 (prominin 1): experiment (PMID 33352111)
- SET2D: experiment (PMID 34304246)
- SOCS2 (suppressor of cytokine signaling 2): experiment (PMID 34304246)
